Phenotype: Abnormal cardiac ventricular function
Species: Homo sapiens
Database: Human Phenotype Ontology gene annotations
Description: An abnormality of the cardiac ventricular function.
Identifier: HP:0030872
Parent terms: is a Abnormal cardiovascular system physiology
Child terms with annotated genes: Abnormal left ventricular function (163); Abnormal right ventricular function (21)

Genes with this phenotype in their diseases (9):
- BTNL2 (butyrophilin like 2): Sarcoidosis (ORPHA:797, occasional)
- DLD (dihydrolipoamide dehydrogenase): Pyruvate dehydrogenase E3 deficiency (ORPHA:2394, occasional)
- EFEMP2 (EGF-like fibulin extracellular matrix protein 2): Autosomal recessive cutis laxa type 1 (ORPHA:90349, occasional)
- EYA4 (EYA transcriptional coactivator and phosphatase 4): Sensorineural deafness with dilated cardiomyopathy (ORPHA:217622, very frequent)
- FBLN5 (fibulin 5): Autosomal recessive cutis laxa type 1 (ORPHA:90349, occasional)
- HLA-DRB1 (major histocompatibility complex, class II, DR beta 1): Sarcoidosis (ORPHA:797, occasional)
- LTBP1 (latent transforming growth factor beta binding protein 1): Autosomal recessive cutis laxa type 1 (ORPHA:90349, occasional)
- NONO (non-POU domain containing octamer binding): Macrocephaly-intellectual disability-left ventricular non compaction syndrome (ORPHA:466791, occasional)
- TET2 (tet methylcytosine dioxygenase 2): Myelodysplastic neoplasm with low blasts (ORPHA:98826, occasional)

Genes in whose patients this phenotype was looked for and not seen (1):
- DTNA (dystrobrevin alpha): myopathy with myalgia, increased serum creatine kinase, and with or without episodic rhabdomyolysis 2 (OMIM:620971, 0/4)

Further genes annotated to more specific terms (170):
AARS2 ABCC6 ABCC9 ABCG5 ABCG8 ACADVL ACTA2 ACTC1 ACTN2 ADAMTS19 ALPK3 ANKRD1 APOB ATRX B2M BAG3 BAG5 BMPR2 C10orf71 CAP2 CAPNS1 CCND1 CIROZ CITED2 COA6
COQ4 CRYAB CSRP3 DES DMD DOLK DSG2 DSP DST DVL1 DYSF EIF2AK4 ELN EMD ENPP1 FBN1 FHL2 FHOD3 FKRP FKTN FLII FLNC FOCAD FOXE3 GAA
GATA4 GATA6 GATAD1 GDF1 GET3 GNPTAB GTPBP3 HAND2 HEY2 HMGCR JPH2 KCNJ2 KIF20A KLHL24 LAMA2 LAMA4 LAMP2 LDB3 LDLR LDLRAP1 LMNA LMOD2 LOX MAT2A MFAP5
MRPL39 MT-CO1 MT-CO2 MT-CO3 MT-CYB MT-ND1 MT-ND5 MT-ND6 MT-TC MT-TF MT-TH MT-TK MT-TL1 MT-TL2 MT-TQ MT-TS1 MT-TS2 MT-TV MT-TW MYBPC3 MYH11 MYH6 MYH7 MYLK MYPN
MYZAP NEXN NKX2-5 NPPA NR2F2 NRAP OTUD5 PCSK9 PLN POLG POLG2 POMT1 POMT2 POPDC2 PPCS PPP1R13L PRDM16 PRKG1 PSEN1 PSEN2 RAF1 RBM20 ROR2 RPL3L RRAGC
RRAGD RRM2B SAA1 SCN5A SDHA SDHAF1 SDHB SDHD SELENON SGCD SGCG SLC25A4 SLC34A2 SLC6A6 SMAD2 SMAD3 SMAD4 SOX17 TAB2 TAF1A TAFAZZIN TBX20 TCAP TGFB2 TGFB3
TGFBR1 TGFBR2 THSD4 TLL1 TMPO TNNC1 TNNI3 TNNT2 TOP3A TPM1 TRIM63 TTN TTR TWNK TXNRD2 VCL VEZF1 VHL WNT5A ZMPSTE24
